Phenotype: Increased bone marrow iron
Species: Homo sapiens
Database: Human Phenotype Ontology gene annotations
Description: An increased amount of iron in the bone marrow.
Identifier: HP:0034499
Synonyms: Bone marrow: iron stores increased
Parent terms: is a Abnormal bone marrow cell morphology

Genes with this phenotype in their diseases (1):
- ABCB7 (ATP binding cassette subfamily B member 7): X-linked sideroblastic anemia and spinocerebellar ataxia (ORPHA:2802, occasional)
